glial cell-derived neurotrophic factor receptor activity
Sus scrofa, Gene Ontology annotations

Combining with glial cell line-derived neurotrophic factor and transmitting the signal from one side of the membrane to the other to initiate a change in cell activity.

Identifier: GO:0016167
Synonyms: GDNF receptor activity; glial cell line-derived neurotrophic factor receptor activity
Parent terms: is a cytokine receptor activity
Aspect: molecular function
Evidence codes: IBA biological aspect of ancestor; IEA electronic annotation

Genes annotated directly (3):
- CDC25C (cell division cycle 25C): enables, IEA
- GFRA2 (GDNF family receptor alpha 2): enables, IBA; IEA
- GFRA4 (GDNF family receptor alpha 4): enables, IEA
